Set: decreased macrophage cell number
Species: Mus musculus (genes given as human orthologs)
Database: Harmonizome dataset MPO Gene-Phenotype Associations
Description: fewer than the normal numbers of macrophages (Mammalian Phenotype Ontology, MP_0003884)
Link: http://www.informatics.jax.org/searches/Phat.cgi?id=MP:0003884
Set type: phenotype
Association: gene-phenotype associations from phenotyping studies of knockout mice
Measurement: association by various assays depending on phenotype

Genes (78):
ADGRE1, AGER, ANKRD11, APC, ARHGAP15, BCL3, BHLHE41, BIRC3, C3, C3AR1, C5AR1, CAMK4, CCBE1, CCL13, CCR2, CCR4, CD47, CEBPB, COL10A1, CSF1, CSF1R, CTSV, CXCL14, CYP27B1, ESRRA,
FARP2, FLT3LG, FOS, GAB2, GJD4, GPR55, GPR68, HCST, HIVEP3, IFNB1, IL13, IL36R, IRF8, ITGB3, KL, KMT2E, LGALS3, LRP5, LYST, MAEA, MC4R, MDK, MFAP2, MITF, MMP2,
MSI2, MSX2, NFKB1, NOS2, NPY2R, NR3C1, PIK3CG, PLCG2, PRKDC, PTH, PTHLH, PTN, RAD50, RARRES2, RASSF2, RGS10, RIOX2, SHCBP1, SPARC, SPI1, SPP1, SQSTM1, SUCO, THRA, TMEM64,
TNFRSF11A, TNFSF11, TRIB1
